# hereditary spastic paraplegia 54

Organism: Caenorhabditis elegans
Source: Alliance of Genome Resources disease annotations
Evidence codes: IEA electronic annotation

A hereditary spastic paraplegia that has material basis in mutation in the DDHD2 gene on chromosome 8p11.

Associated genes (1):
- ipla-1 (Intracellular phospholipase A1): implicated via orthology, IEA based on DDL1 (Sce)

Identifier: DOID:0110806
Synonyms: autosomal recessive spastic paraplegia 54; autosomal recessive spastic paraplegia type 54; DDHD2-RELATED DISORDERS; SPG54
Parent terms: is a autosomal recessive disease; is a hereditary spastic paraplegia
